Organism: Homo sapiens
Source: Probes & Drugs

Targets (4):
- PDE4A (phosphodiesterase 4A): cellular pActivity 7.85
- PDE4C (phosphodiesterase 4C): cellular pActivity 7.85
- PDE4D (phosphodiesterase 4D): cellular pActivity 7.85
- PDE4B (phosphodiesterase 4B): cellular pActivity 7.85

Compound: AWD-12-281
